# RP11-588F10.1

Organism: Homo sapiens
Source: miEAA, NPInter mature

microRNAs (8):
- hsa-miR-181b-3p
- hsa-miR-200a-5p
- hsa-miR-338-3p
- hsa-miR-425-5p
- hsa-miR-494-3p
- hsa-miR-532-3p
- hsa-miR-582-3p
- hsa-miR-6835-3p
